Organism: Mus musculus
Source: miEAA, GO Annotations indirect mature

microRNAs (30):
- mmu-miR-380-5p
- mmu-miR-124-3p
- mmu-miR-546
- mmu-miR-298-5p
- mmu-miR-1946b
- mmu-miR-1946a
- mmu-miR-1199-5p
- mmu-miR-34a-5p
- mmu-miR-449c-5p
- mmu-miR-339-5p
- mmu-miR-362-5p
- mmu-miR-153-3p
- mmu-miR-10b-5p
- mmu-miR-10a-5p
- mmu-miR-449a-5p
- mmu-miR-297a-5p
- mmu-miR-3089-5p
- mmu-miR-363-5p
- mmu-miR-19b-3p
- mmu-miR-1195
- mmu-miR-34c-5p
- mmu-miR-3069-5p
- mmu-miR-340-5p
- mmu-miR-301b-3p
- mmu-miR-449b
- mmu-miR-876-5p
- mmu-miR-34b-5p
- mmu-miR-877-5p
- mmu-miR-3082-3p
- mmu-miR-136-5p

microRNA set: amyloid-beta clearance by transcytosis (GO:0150093)
